Curated Gene Ontology annotations of one organism
Evidence codes: ISS sequence or structural similarity

plastid (cellular component, GO:0009536)
- matK (Maturase): located in, ISS PMID:10588717

Organism: Oryza rufipogon
